Cytochalasin D
Homo sapiens, Harmonizome dataset CTD Gene-Chemical Interactions

An organic heterotricyclic compound that is a mycotoxin produced by Helminthosporium and other moulds which is cell permeable and a potent inhibitor of actin polymerisation and DNA synthesis. (Chemical Entities of Biological Interest Ontology, CHEBI_529996)

Link: http://ctdbase.org/detail.go?type=chem&acc=D015638
Set type: chemical
Association: gene-chemical associations by manual literature curation
Measurement: association by literature curation

Genes (20):
- CXCR2 (C-X-C motif chemokine receptor 2)
- SLC31A1 (solute carrier family 31 member 1)
- ABL1 (ABL proto-oncogene 1, non-receptor tyrosine kinase)
- TXN (thioredoxin)
- ICAM1 (intercellular adhesion molecule 1)
- IFNG (interferon gamma)
- IL1B (interleukin 1 beta)
- IVNS1ABP (influenza virus NS1A binding protein)
- EGF (epidermal growth factor)
- IKBKB (inhibitor of nuclear factor kappa B kinase subunit beta)
- VCAM1 (vascular cell adhesion molecule 1)
- RS1 (retinoschisin 1)
- IL6 (interleukin 6)
- CXCR1 (C-X-C motif chemokine receptor 1)
- NFATC4 (nuclear factor of activated T cells 4)
- CXCL8 (C-X-C motif chemokine ligand 8)
- PDX1 (pancreatic and duodenal homeobox 1)
- TNF (tumor necrosis factor)
- CSF2 (colony stimulating factor 2)
- NFKBIA (NFKB inhibitor alpha)
